Organism: Homo sapiens
Source: Harmonizome dataset GO Biological Process Annotations
Set type: biological process
Association: gene-biological process associations from curated gene annotations
Measurement: association by literature curation

Genes (13):
EIF2AK1, EIF2AK2, EIF2AK3, EIF2AK4, EIF2B1, EIF2B3, EIF2B4, EIF2B5, EIF2S1, PPP1R15A, RBM4, RPS6KA1, RPS6KA3

Set: regulation of translation in response to stress
Modulation of the frequency, rate or extent of translation as a result of a stimulus indicating the organism is under stress. The stress is usually, but not necessarily, exogenous (e.g. temperature, humidity, ionizing radiation). (Gene Ontology, GO_0043555)
Link: http://amigo.geneontology.org/amigo/term/GO:0043555
